Gene list: PMC2263127-pone.0001816.s001.xls-ERBB2 Up Creighton-Symbol ERBB2
Species: Homo sapiens
Database: Enrichr library Rummagene kinases
Study: PMC2263127
Set type: gene sets mined from supplementary tables of open-access papers
Resource: https://rummagene.com/

Genes (1255):
TACC2, IGF2R, ASB9, ADD1, SALL2, DHRS2, OSBPL2, JUND, EPS8L2, TAF1C, B3GAT3, SPRED2, LAMB2, SLC52A1, BMAL1, PARM1, H4C14, NR2F6, FIS1, MINK1, RERE, H4C9, TOP3A, LGALS8, ASIC3,
ACACA, FBP1, SF1, ADH1A, RHOG, GCAT, SLCO3A1, PMEL, CLN6, ATG9A, ATP6V0A1, MT1X, CABIN1, GPR107, PAK4, ARAP1, SLC27A3, DDAH2, BUD23, STK24, CYP4F11, SEC14L1, CYB561, G6PC3, GPKOW,
FXYD6, DPYSL4, GDF15, PIERCE1, ZC3HAV1, ACAA1, GOLGA2, PSG4, PABPN1, SF3B4, MT2A, IFI35, SLC52A2, SKIC8, KIAA0513, CTNND1, OAS1, MTARC2, UQCRFS1, SREBF2, SLC12A4, KLHDC3, VIPR1, CDK16, CKB,
PTPN1, SUMO3, ALDH4A1, IFITM1, WASF2, PUM1, IMP3, POR, PLCB3, GPATCH2L, APOBEC3H, BGLAP, CLDN3, IFIH1, SPN, PAFAH1B1, PSG7, SPG21, CA8, LHPP, ANGPTL6, AGAP1, P2RX2, ID3, KANK2,
NEURL1, EHBP1L1, CLN3, PPARG, CYP1A1, CXCL11, VAT1, TAGLN, ATP1A3, LARP6, NR2F1, SLC6A6, ARHGAP33, CIC, SNF8, RAD54L2, EIF4H, UNC45A, SIL1, ANTKMT, DDR1, PCBD1, KDM2A, UQCRC1, PRMT7,
FHOD1, PPP1R11, MAN1B1, FRMD4B, GCHFR, MGAT1, OSGEP, FKBP1B, AP3S2, LRRC20, CLDN4, PLAGL2, APOM, THEM6, BMPR1B, AGPAT1, CALR, PTP4A3, RTN2, RPS6KA2, TLN1, GALNT10, WIZ, SKP1, AKR1C2,
APRT, SMAD3, NUCB1, PBXIP1, WIPI1, RGS5, ZNF236, CXCR3, DACH1, DDIT4, LMNA, CNTNAP2, MADD, SP100, PSAP, APLP1, TTC23, FZR1, SERPINB6, MAP1A, GPR157, GAA, EPHX1, VDR, CHFR,
LSR, KCNN4, BAHD1, KDELR1, EPS8L1, SOX13, MTERF1, ZNF45, MYH14, AAAS, DNAJB2, ARCN1, CSGALNACT1, CDC42BPB, PDE4D, MAPK11, SLC9A8, FBRS, PLCB1, IL13RA1, IFIT1, RING1, ECH1, TMEM132A, MAPK9,
AHNAK, STRN4, SH3BGRL3, GIT1, CCNG1, ZFP36, ASAP3, MAU2, SRRT, DNAJB6, AMN, ETHE1, FADS2, APOBEC3G, TMEM164, TRAF2, SLC39A8, RPS6KA1, TBC1D17, ACE, ZBTB48, SLC7A11, EIF4EBP2, EPAS1, ENO2,
ZYX, MACROD1, TNFRSF13B, TRIB2, SAMM50, PTMS, TBC1D10B, CHAC1, HIP1R, B3GNT3, NCOR2, SLC6A9, ARPC1B, IFITM3, MCM3AP, ARNT, UPK2, CLCA2, KRT86, PROSER1, CDYL, APLP2, ATP2B4, DNM1, BEX4,
DGCR2, SP1, PLEKHB1, HTRA1, ATN1, ABCG1, EPHA7, BST2, HNF4A, OR7A10, BSCL2, KCTD2, CDK11B, PTPRF, GABARAP, CLTB, SUPT6H, ST6GALNAC2, RIPOR1, LGALS1, CAPN2, MAOA, PAX4, SCD, POFUT2,
ATP6AP1, CEACAM5, PSEN2, TIMP3, RAB4B, MYL6, ITPKB, POLD4, IDUA, SOX9, TIMM17B, H4C2, MID2, RUBCN, TMED3, CIB1, TENT5A, TSC22D3, ADH1B, CD63, FADS1, SPRY4, TM9SF1, PAF1, H4C11,
PKD1, NPEPL1, ARF4, S1PR5, ALG3, CLCF1, DHPS, NNT, UBA1, H4C13, SLC50A1, ALDH8A1, SBNO2, ZDHHC3, BET1L, PPP1R13L, LTBP3, PRKD2, CDC42BPA, IRF2, SLC17A7, HEXA, LPAR2, RNF216, HCFC1R1,
CCN1, PATZ1, OGDHL, RUNX1, PTPRN2, IRF7, PIP4K2B, PDE4B, ARL4A, FOSL2, KCNMA1, FZD1, DDB1, SNX11, H4C4, POM121, PPIC, SLC16A3, RGS16, DOCK9, GBF1, MPDU1, TRAPPC9, ARFGAP1, APOBEC3F,
TRA2A, MAPK1IP1L, H4C1, CADPS2, GPC4, PI4KB, ARG2, ATF6, KRT7, TNIK, GMDS, EPN1, NFKB2, IDH3A, DTX3, HOXC6, PGPEP1, SERPINH1, SLC22A17, C2CD2L, SERHL, BCR, ADAM2, ETV5, NECTIN3,
PHLDA1, CDK11A, JUNB, APH1B, RBM38, SEC61A2, CXCR4, S100A14, RNASEL, ANXA1, CALU, NFKBIL1, GUCY1A1, PIAS3, IFIT3, LPAR6, SENP3, PTTG1IP, DIAPH1, TRIM38, AKT2, MAPRE2, PTPA, PRAF2, P4HA2,
FEZ1, ZFP36L2, RBM14-RBM4, COX8A, RPS6KA4, ARF5, PLPP2, APOL2, PDE4DIP, VLDLR, KAT5, MED9, TUBA1C, RASSF1, SLC36A1, KDELR3, CHMP1A, DGCR6L, FGF13, DCTD, MAPK14, AQP3, ATOX1, STAT2, RAD23A,
TMPRSS2, TRAFD1, ZFPL1, MPV17, CAST, IRF9, DYRK1B, CRH, MACROH2A1, NPR2, PPP3CA, KAZALD1, ZNF467, ST3GAL1, TMEM147, PPP3CC, TUBGCP2, CKMT1A, ABR, TP53, YPEL1, S100A11, SPAG4, BTG2, BCL6,
PEX10, PPY, ATP6V0E2, PRRC2A, ILRUN, MAPKAPK2, PTPN21, ATP2A3, TMEM258, GABBR2, BRF1, GLUD1, PPIP5K1, MLLT3, KLC2, PRRC2B, CORO1B, STX3, STEAP1, MYL3, FMO5, ABCC5, FKBP1C, NGRN, SLC12A2,
NME4, RGCC, AKR1A1, BCL2L1, PTBP1, TBC1D2, F11R, COPA, EPB41L4A, RABIF, SDF2, NEO1, GGCX, PRKCH, RRAGA, NFKBIA, SEC24C, PCSK1N, CIZ1, HERC6, IFIT1B, SLCO4A1, SMURF1, EPHA1, IGFBP3,
FBXL8, FKBP11, IRGQ, CTDNEP1, VAC14, RANBP3, PPP1R15A, SPR, RELA, CHKA, ABCF1, INO80B, PRKD1, BRD4, GLG1, LMO3, YIPF2, GADD45GIP1, DNAJB1, SLC7A8, FXYD6P3, LDLRAP1, ATXN2L, EXOC7, CHRNE,
CDK18, GRINA, ASXL1, EDC3, NRL, SQSTM1, IER2, PRKCA, TBC1D8, PIK3R3, B3GALT4, TCEA2, PRSS8, FBXO31, FADS3, UVRAG, MGAT3, ELF4, ASF1B, PRKCSH, ARHGEF1, ICOSLG, WEE1, ZER1, H4C5,
N4BP3, VWA1, ZMIZ1, MAPRE3, H2AX, HK1, RAB1B, NDEL1, SNX15, HHAT, MAP3K11, SLC12A7, HYOU1, DSTN, KCNE4, ACSL1, CTSW, IDH2, CLPTM1, EIF5, ATP6V0E1, WWOX, MAPK10, FAM50A, CYP27B1,
EGR1, SF3A2, EZR, ANKMY2, CAB39L, TPP1, CD82, ABHD4, MAP2K3, ICA1, HAUS4, FXYD1, CEACAM1, CAPNS1, TFF3, NF2, SLC30A3, ENC1, BBLN, PSG8, BRD2, CAPN1, ITM2B, LY6E, PKN1,
GLUD2, PCK2, SHMT1, HOMER2, FXYD3, G0S2, OS9, OSBP2, H4C15, KDM5C, ZFP36L1, RNASET2, COL6A2, CLSTN1, ACHE, ADH1C, PCDH1, AKR1B10, AK1, COMT, AP4M1, NCDN, UTRN, TMEM62, RND3,
CDC37, FKRP, PRG2, ZC3H12A, AP1M2, SMYD3, ZNF282, C1QL1, ALDH3B2, FAS, HEXIM1, POLG, PITPNA, PLK3, VAMP2, NEDD9, TNFSF13, TUBB2A, TMC6, TRIM3, PSMD4, NDRG2, COPZ2, PRRG2, IGFBP4,
UPK1A, FAM53B, PINK1, ELL2, HIGD2A, FKBP1A, TPK1, GSK3A, ADCY6, LSS, TPPP, VEGFA, SEMA6B, SCAMP5, TBX6, EGLN2, KDELR2, SND1, ARF3, FAM13A, DEPDC5, NRP1, SF3B2, CDS1, ARFGAP2,
KEAP1, EGLN3, PKNOX2, TRIM2, MCF2L, GUCY1B1, DAP, TMBIM6, SYK, SOX3, ZNF219, SLC9A6, HIGD2B, CREM, PI4K2A, PNRC1, ATP6V0C, DCAF8, NIBAN1, ZNF185, MFN2, DBNDD2, PSMB10, LIMA1, UPK3B,
APOBEC3B, RBMS1, TGFA, DNMBP, CACFD1, KIAA0040, NAGA, CYP4F12, S100A6, MNX1, TINF2, PIGC, NRGN, VTI1B, TXNDC5, CREB3L2, PEPD, APOL1, GOLGA1, ANGPTL4, TNFAIP1, SLC67A1, MR1, PPDPF, SCAMP2,
WNT5A, EPHB3, GPR4, SCRN1, RAI2, NAB2, DRD1, ATP6V0A4, NUDT9, UQCRFS1P1, DDX19B, PLXNB2, BAZ2A, SPTLC2, CSTA, TSPAN3, F8A2, TBX4, LRP5, DAB2, GSN, GTSE1, MALL, SLC1A4, CYP1B1,
MTHFS, KPNA1, PRKACA, GGA2, CA11, CACNA2D2, NPAS2, ZKSCAN5, UBE2A, SRCAP, FLII, GNB2, FUCA1, FLOT2, SERHL2, ACTA2, SMPD2, METRN, SF3A1, PHF1, MC1R, F8A1, PTH1R, PSG1, NDRG1,
TUBA1B, ZNF318, ADM2, H4C8, HACL2, PTGES2, DYRK1A, RER1, AKAP13, EHD1, MUC3A, NR4A1, TFAP2B, ENO1, SLC19A1, RAB17, COPE, ST14, CNPPD1, DPF2, TIMELESS, ASTN1, VPS52, NIPAL3, NR2F2,
TBX2, DHCR7, SEMA4A, DAG1, PRPF6, AIP, MICB, YIPF3, HLA-DQB1, SIPA1L3, SMG6, RAB5B, SLC25A11, GNAI1, ASPH, CUL7, MECP2, TYK2, H4C12, COBL, PYGB, CDKN2D, TAPBPL, ERF, DNAJB9,
NQO1, MVP, QSOX1, SMC1A, DELE1, APOBEC3D, RBM4, DUSP4, ACTR1A, LY6G5C, TNFRSF21, POM121C, TAF6L, SCCPDH, INSIG1, CNOT8, TFAP2A, TGFBI, ENTPD6, ZNF394, SLC6A8, SPATS2L, PSG9, VPS37B, CXADR,
PTK7, CRTC3, GOSR2, SFN, UCP2, PPM1G, PLPPR2, TIMM50, ZGPAT, ARSB, MYCN, TMSB4X, RANGRF, PARP16, PNPLA2, CRABP1, BCL7B, NOTCH3, BTBD2, NFE2L1, MMP24, IRF3, OGFR, DRG2, HACD1,
FGFR1, FGB, WNT11, CDK2AP2, SELENBP1, TMEM63A, ASAP1, WAC, WSB1, LDLR, PLXND1, VEGFB, TERF2, STAT3, ZDHHC4, NUDC, BCL3, RAB1C, CALCOCO1, CYP4F2, WNT7B, FOXO3, GRK6, RBM14, ATAD3A,
NEU1, DDB2, ZNF365, PPME1, TLE5, RXRB, HSD17B11, AKR1B15, LAD1, ITGB4, FABP6, SPHK2, OPTN, CDC14B, DEDD, ISG20, RABAC1, SBF1, CD9, PDLIM5, RNF19B, BCAM, PTPN18, RXRA, HES1,
MKRN1, TSPAN1, OTUB1, MAP3K12, HOXC11, CARD14, CKMT1B, CDC25B, TBX3, OAS3, VDAC1, HLA-DQB2, PGD, SH3BP4, CENPB, PCGF2, KLF4, TUBB4B, FASN, MAST2, AKR1C3, FLOT1, RGS12, SARS2, GNAI2,
POM121B, STEAP1B, PKM, SAT1, PDLIM7, LOXL1, TIMP1, FIBP, ARHGEF11, KRT83, BBS1, FKBP8, KRT10, VPS4A, TNIP1, ELK1, RBCK1, NPC2, BAIAP3, RRBP1, LGALS3BP, ASL, CRLF1, GNAS, POLA2,
PARVB, ALDOC, MPZL2, P4HB, MTA1, B2M, LRCH4, NDUFB8, ABCC1, HCN2, TBC1D22B, MGAT4B, SLC9A1, DNM2, WLS, CATSPERB, DUSP3, DUSP1, MBOAT7, SAR1A, ALDH7A1, ITM2C, LIME1, GOLGA3, ATXN1,
STIM1, PARP12, CUX1, PPP2R5B, ENPP1, CD4, TPCN1, ZIC3, MKRN4P, SPTAN1, FLVCR2, GBA1, H4C16, WBP2, PPP6R2, NEBL, ITGA3, ATF3, H4C3, MEF2D, DCT, USP5, PML, NUMA1, NAGK,
SLC37A1, HARS1, ING1, RBPMS, UBE2L6, ACADS, SH3GLB2, HSD17B4, UBE3B, FKBP2, PEX11B, EEF1G, ZNF609, CRIP1, SPOP, ATP2B2, LMBRD1, SLC2A10, SMARCA4, CC2D1A, UBTD1, PGAP6, SHQ1, ABCB8, EMP1,
CDH20, FAIM2, CEMIP, KLKB1, CDS2, TRIM46, AKT1, CHPF, UAP1L1, SREBF1, CEACAM21, BAMBI, GPATCH2, FAAH, CORO7, PEX14, MYO18A, LTB, FBXO7, GADD45G, NOP16, IFITM2, TAPBP, MICU1, NUDT3,
ARHGEF16, ATAD3B, H4C6, PTGER4, PROC, MACROH2A2, CTNNA1, DCAF11, HFE, CAPN5, DCTN1, CBX4, PACS1, CTNS, SEMA3F, ZNRD2, SLC1A5, RNF10, TRADD, ALCAM, FAM50B, ST6GALNAC4, SCAMP4, CCDC85B, RNF130,
ERBB2, BRMS1, PDE11A, LRP10, PRSS22, PARD3, HNRNPUL1, DNAJC4, VASP, ADPGK, PSMB9, MVD, UPF1, CEACAM6, RAP1GDS1, LRFN3, GNL1, GNS, PAPSS2, COBLL1, ORMDL2, CALM3, MUC1, RANBP10, PIK3R2,
ATP1B1, ATG4A, POLR2A, ASIC1, PCDH8, ATAD3C, CSRP1, CREB3L1, IDS, ALDH6A1, ELF3, HILPDA, CRELD1, ENSA, RHOC, PDK3, HOXC10, FAXDC2, USP11, LARP4B, EML3, IQGAP2, DMPK, CDKN2C, SMCO4,
CRYL1, ESRRA, MICA, INTS5, CYP19A1, ARHGAP1, THBD, ALDH2, ATG13, AKR1C4, AKR1C1, REXO4, RIN3, JADE2, TRIM26, SSH3, SERF2, CDC14C, CST3, CSTB, CEBPA, VPS9D1, KRT20, ANXA5, GAS2L1,
PLD3, SNAP25, PCDHGC3, RANGAP1, TTC9, NUDT4, CD36, MAP4, TM9SF4, FBXO22, KMO, PFKL, PKIA, ANGPTL2, SMARCD1, RAB20, MMP11, ISG15, HDAC5, OR7A17, GATA2, RNF123, NHERF2, MUC3B, GORASP2,
TENT5C, CHD3, NANS, PDK4, EPHA2, CYP4B1, PDXK, PPARA, PHLDA3, MAP2K2, MAN2B1, ZNF76, F8A3, CEACAM7, ACTB, SLC25A20, DUSP6, STIP1, SP110, TAF6, ARHGAP35, ASIP, ERGIC3, ENTPD1, MSX2,
PSKH1, PSG3, PTOV1, DUSP10, ERP29, TM7SF2, CFAP410, MAZ, CLU, FTH1, DGCR6, CTNNBIP1, PTPRU, MAPK4, NCALD, SOX11, MAPK8IP1, NPDC1, PSG6, RAB11B, PDE8A, DOK4, ITGB2, NSFL1C, TRPA1,
PPP1R13B, ACIN1, ADM, RAB11A, ACTN1
